Organism: Danio rerio
Source: FishEnrichr library GO Biological Process GeneRIF
Set type: genes linked to the term through PubMed papers that mention both

Genes (10):
- ostn (osteocrin)
- gata5 (GATA binding protein 5)
- mkks (MKKS centrosomal shuttling protein)
- rangrf (RAN guanine nucleotide release factor)
- wwtr1 (WW domain containing transcription regulator 1)
- smarcc1a (SWI/SNF related BAF chromatin remodeling complex subunit C1a)
- ghrb (growth hormone receptor b)
- sox2 (SRY-box transcription factor 2)
- ghra (growth hormone receptor a)
- 192346

Gene set: nuclear export (GO:0051168)
